# PMC7439834-mmc2.xlsx-YONG-XIONG SARS-COV-2 PBMC UP-Unnamed 1

Organism: Homo sapiens
Source: Enrichr library Rummagene signatures
Set type: gene sets mined from supplementary tables of open-access papers
Resource: https://rummagene.com/

Labelled up (1211):
ABCD1, ACCS, ACER3, ACO2, ACP2, ACP5, ACSL3, ACTB, ACVR1B, ACVRL1, ADAM15, ADAM9, ADAMTS2, ADAP2, ADIPOR1, ADORA3, ADPRH, AFAP1L2, AFMID, AGFG1, AGPAT2, AGRN, AGTRAP, AIF1, AIMP2,
AK2, AK4, AK4P3, AKIP1, ALAD, ALAS1, ALCAM, ALDH1A1, ALDH1L2, ALDH2, ALDH3B1, ALDH4A1, ALDH9A1, ALDOA, ALG14, ALOX15B, ALOX5, AMFR, AMOTL1, AMPH, ANG, ANK1, ANKLE1, ANKRD22, ANKRD34B,
ANKRD50, ANO10, ANO5, ANXA2, ANXA2P2, ANXA4, ANXA5, AOAH, AP1B1, AP2M1, AP2S1, APCDD1, APLP2, APP, AREG, ARHGAP18, ARHGAP23, ARHGAP24, ARHGAP29, ARHGAP31, ARHGEF10L, ARHGEF11, ARHGEF12, ARL11, ARL4A,
ARPC1B, ARSB, ASAH1, ASGR1, ASGR2, ASPH, ASPM, ATP10D, ATP11A, ATP6AP1, ATP6V0A1, ATP6V0D1, ATP6V1B2, ATP6V1F, ATP7B, AURKA, AURKB, BACE1, BACH1, BAHCC1, BAK1, BAMBI, BATF2, BCAT1, BCKDHA,
BCKDK, BEND7, BHLHA15, BIRC5, BLVRA, BLVRB, BMAL2, BMF, BMP2K, BRCA1, BRCA2, BRK1, BSG, BST1, BST2, BTK, BUB1, BUB1B, BZW2, C1QA, C1QB, C1QC, C3AR1, C5, CALCRL,
CAMK1, CAPG, CAPN3, CAPNS1, CARD6, CARD9, CASP1, CAT, CATSPER1, CBLN3, CBR1, CCDC149, CCDC88A, CCNA2, CCNB1, CCNB2, CCR1, CCR2, CCR5, CCRL2, CCT5, CCT8, CD109, CD14, CD151,
CD163, CD180, CD300LB, CD302, CD33, CD36, CD38, CD63, CD86, CD93, CDC20, CDC25A, CDC42BPA, CDC42BPB, CDC42EP1, CDC42EP3, CDC42EP4, CDC45, CDC6, CDCA2, CDCA3, CDCA7, CDCA8, CDK1, CDK5,
CDKN2A, CDKN2B, CDKN3, CDT1, CEBPA, CEBPD, CENPF, CENPM, CENPU, CENPW, CEP55, CERS6, CFP, CHID1, CHKA, CHP1, CHRFAM7A, CHRNA2, CHRNA7, CHST13, CHTF8, CISH, CIT, CKAP4, CKS2,
CLCN4, CLCN5, CLDN7, CLEC12A, CLEC12B, CLEC1B, CLEC4A, CLEC4D, CLEC5A, CLHC1, CLIC1, CLIC4, CLIP2, CLPB, CLSPN, CLTA, CMAS, CMPK2, CMTM4, CNTLN, COA3, COL24A1, COL6A3, COL8A2, COLGALT1,
COMMD9, COPA, COPB2, COPS3, COQ2, COQ5, CORO1C, CORO2B, COX5A, COX7B, COX8A, CPEB3, CPEB4, CPED1, CPM, CPNE2, CPNE8, CPSF3, CPVL, CRAT, CREG1, CRISPLD2, CRYBG3, CSF1R, CSF2RA,
CSGALNACT2, CST3, CSTA, CSTB, CTIF, CTNNA1, CTNND1, CTSA, CTSB, CTSD, CTSH, CTSL, CTSS, CTSV, CTSZ, CTTNBP2NL, CUEDC1, CUX1, CXCL10, CXCL9, CYB5R1, CYBB, CYBRD1, CYFIP1, CYP19A1,
CYP1B1, DAAM2, DAB2, DACH1, DAP, DAPK1, DBI, DDIT4, DDO, DENND1A, DENND5B, DEPDC1B, DERA, DERL3, DERPC, DGKG, DHCR24, DHRS4, DHRS4L1, DHRS4L2, DIAPH2, DLC1, DLEU7, DLGAP5, DNAH8,
DNAJC13, DNAJC6, DNASE1L1, DNM1, DNMT3B, DOCK1, DOHH, DOK1, DPCD, DPYD, DPYSL2, DRAM1, DSE, DTL, DTNA, DTX4, DUSP3, DUSP7, DYRK3, DYSF, E2F1, E2F3, EAF1, EAF2, EBI3,
ECHDC1, ECHDC3, EGFL7, EHD4, EIF2AK1, EIF4EBP1, EIF4G1, EIF6, ELL2, EMID1, EMILIN2, ENO1, EPB41L3, EPDR1, EPHB2, EPS8, EPSTI1, ERAL1, EREG, ERI2, ERLIN1, ERMAP, ESPL1, ETFA, ETS2,
EVI5, EXO1, EXOSC4, EXT1, EZH2, F5, FABP5, FABP5P3, FADS1, FAH, FAM151B, FAM20A, FAM20C, FAM89A, FAT2, FAXDC2, FBN2, FBP1, FBXO6, FBXO7, FCGR1A, FCGR1BP, FCGRT, FCN1, FCN2,
FES, FEZ2, FGD2, FGD4, FGD6, FGR, FH, FHDC1, FHL2, FIG4, FIS1, FKBP15, FKBP1B, FKBP5, FKBP9, FLT1, FLT3, FLVCR2, FMN1, FMO5, FN1, FNBP1L, FNIP2, FOXM1, FOXO4,
FPR2, FPR3, FRMD3, FRMD4A, FRMD4B, FRRS1, FSCN1, FSTL3, FUCA2, FURIN, FXYD6, FXYD6P3, FZD1, FZD2, FZD5, G6PC3, G6PD, GAA, GABRR2, GADD45A, GADD45B, GADD45G, GALK1, GALNT2, GANC,
GAPDH, GAS2L3, GAS6, GAS7, GATA1, GBE1, GBGT1, GCAT, GCNT1, GDAP1, GEMIN7, GFRA2, GFUS, GGH, GINS1, GINS2, GLB1, GLDC, GLDN, GLRX, GM2A, GMPR, GNA15, GNB4, GNG5,
GNG5B, GNPDA1, GNS, GORASP1, GPAT2, GPBAR1, GPD2, GPER1, GPNMB, GPR146, GPR34, GPR84, GPRC5D, GPT2, GPX1, GRB10, GRHPR, GRIK1, GRINA, GRN, GSR, GSTO1, GSTZ1, GTSE1, GYG1,
H1-0, H1-10, H2AJ, H2BC13, HAAO, HADHA, HADHB, HAVCR2, HCCS, HDAC9, HDGF, HDLBP, HEBP1, HEXB, HFE, HGF, HJURP, HK1, HK2, HK3, HLX, HMBS, HMGB2, HMGB3, HMMR,
HMOX1, HNMT, HP, HPCAL1, HPR, HPS1, HPSE, HSD17B10, HSD17B4, HSPA12B, HTRA1, HVCN1, HYAL2, ICA1, ICAM5, ID2, IDH1, IER5L, IFI35, IFI44, IFITM2, IFITM3, IFNGR1, IFNGR2, IGF2BP3,
IGFBP2, IGFBP7, IL10, IL15, IL15RA, IL17RA, IL18, IL1R2, IMPA2, INSL6, INSR, IQSEC3, IRAK3, IRF5, IRF8, ITFG1, ITGA1, ITGA7, ITGAM, ITGB2, ITM2C, ITPKC, ITPRIPL2, ITSN1, JADE3,
JAG1, JAK2, JDP2, JPH4, JUP, KBTBD11, KCNE1, KCNE3, KCNK13, KCNK5, KCNMA1, KCNMB1, KCNQ1, KCTD3, KEL, KIF11, KIF14, KIF15, KIF18B, KIF20A, KIF23, KIF24, KIF2C, KIF4A, KIF4B,
KIFC1, KLHDC7B, KLHDC8B, KLHL14, KLHL8, KNSTRN, KPTN, KYNU, LACC1, LACTB, LAIR1, LAIR2, LAMA5, LAMB2, LAMC1, LAP3, LAPTM4B, LAT2, LDHD, LDLR, LDLRAD3, LGALS1, LGALS3, LGALS9, LGALS9B,
LGALS9C, LHFPL2, LILRA5, LIPA, LMNB1, LMO2, LONRF3, LOXHD1, LOXL3, LPL, LRP1, LRP3, LRRC59, LRRC8D, LRRK1, LTA4H, LTBR, LY6E, LY86, M1AP, MACC1, MACROH2A1, MAFB, MAFG, MAML3,
MAN2A2, MAN2B1, MAOA, MAP10, MAP2K1, MAP3K6, MAPK12, MAPK14, MAPK6, MARCO, MARVELD1, MATCAP1, MBOAT1, MCEMP1, MCM10, MCM2, MCM4, MCOLN1, MCTP1, ME1, MED20, MED8, MEF2A, MEF2C, MELK,
MERTK, METTL9, MFGE8, MFSD1, MFSD2B, MGAT1, MGME1, MGST1, MGST2, MICAL2, MICU1, MILR1, MITF, MKI67, MLKL, MMP14, MMP17, MMP19, MOSPD1, MPDU1, MPEG1, MPND, MPV17L2, MRC1, MROH6,
MRPL12, MRPL15, MRPL23, MRPL36, MRPL37, MRPL51, MS4A6A, MS4A6E, MSH3, MSR1, MSRB2, MT1X, MT2A, MTCH2, MTF1, MTHFD2, MX1, MX2, MYBL2, MYCT1, MYD88, MYO10, MYO1E, MYO7A, MYOF,
MZB1, NACC2, NAGA, NAPA, NATD1, NCAPG, NCAPH, NCEH1, NCF2, NDUFA8, NDUFAF1, NDUFAF3, NDUFB5, NDUFS4, NDUFS7, NEK2, NEK3, NEK4, NEK6, NET1, NETO1, NETO2, NFE2, NFIA, NFIL3,
NHSL1, NIPAL2, NIPSNAP3A, NIPSNAP3B, NKIRAS2, NLN, NLRC4, NLRP12, NLRP3, NME1, NMNAT1, NOL3, NOP10, NPC2, NPL, NREP, NRG1, NRIP1, NRM, NRP2, NRROS, NT5DC2, NTSR1, NUBP1, NUCB1,
NUDT1, NUDT16, NUDT6, NUF2, OAF, OAS2, OAS3, OASL, OCRL, OLAH, OLFML2A, OLIG1, OPLAH, OPN3, OPRL1, ORAI3, ORC1, ORMDL2, OSCAR, OSTC, OTOF, P2RX4, P2RX7, P2RY1, PADI2,
PANX1, PAPSS1, PAQR4, PAX8, PCK2, PCMT1, PCSK9, PCTP, PCYT1B, PDE2A, PDGFC, PDIA5, PDK4, PDSS1, PER1, PFKFB3, PGA3, PGA4, PGA5, PGAM1, PGAM4, PGM2, PHC2, PICK1, PIM1,
PINK1, PIP5K1B, PKHD1L1, PKM, PKMYT1, PKP4, PLA2G15, PLA2G4A, PLA2G7, PLBD1, PLCD3, PLD1, PLD3, PLEKHB2, PLEKHH3, PLEKHN1, PLIN2, PLIN3, PLK1, PLOD1, PLP2, PLSCR1, PLXDC2, PLXNB2, PNKD,
PNP, POC1A, POLDIP2, POLQ, POMP, POU2AF1, PPARG, PPARGC1B, PPFIBP2, PPP1R26, PPP1R3D, PPP2R5B, PPT1, PRAM1, PRCP, PRDM1, PRDX1, PRDX2, PRDX3, PRDX4, PRDX5, PRDX6, PRELID1, PRR11, PRRG4,
PRRT4, PSAP, PSD3, PSEN2, PSMA6, PSMB2, PSMB3, PSMB7, PSMD1, PSPH, PSTPIP2, PTGER2, PTGFRN, PTPRO, PTRHD1, PTTG1, PTTG1IP, PTTG2, PTTG3P, PVR, PYCARD, PYCR1, QSOX1, RAB13, RAB20,
RAB32, RAB34, RAB39A, RAB44, RAD23B, RAD51, RAD51AP1, RANBP10, RAPGEF5, RAPH1, RASGEF1B, RASSF2, RB1, RBBP8, RBMS2, RBP7, RBX1, RCAN1, RCBTB2, REEP4, RENBP, RGS16, RGS6, RHEB, RHOT1,
RILP, RILPL2, RIN2, RIOK3, RMI1, RNASE1, RNASE2, RNASE3, RNASE6, RNF10, RNF135, RNF144B, RNF182, RNF217, ROGDI, RPE, RPEL1, RPH3A, RPS6KC1, RRAS, RRBP1, RRM2, RSAD2, RUFY1, RUFY4,
RUMY1, RUMY2, RUMY3, RUMY4, RUSC2, RXFP2, RXRA, S100A10, S100A11, S100A6, S100A8, S100A9, S1PR3, SAMD4A, SAMSN1, SAP30, SAPCD2, SASH1, SCARB1, SCARB2, SCD, SCIMP, SCPEP1, SDC1, SDC2,
SDC3, SDC4, SDCBP, SDHD, SDSL, SEC11A, SEC23B, SEC24D, SEMA4A, SEMA6B, SERF2, SERPINB10, SERPINB2, SERPINB8, SERPINE1, SERPING1, SESTD1, SETD7, SFXN5, SGMS1, SGMS2, SH2D4A, SH3BP4, SH3PXD2B, SH3RF1,
SH3TC1, SHCBP1, SHMT1, SHROOM1, SIAE, SIAH2, SIGLEC15, SIGLEC6, SIL1, SIRPA, SKA1, SLC11A1, SLC16A1, SLC16A5, SLC16A6, SLC16A8, SLC17A9, SLC1A3, SLC1A5, SLC22A15, SLC24A4, SLC27A1, SLC2A5, SLC2A6, SLC2A9,
SLC30A1, SLC31A2, SLC35A5, SLC35D2, SLC36A1, SLC36A4, SLC37A2, SLC38A5, SLC38A7, SLC39A11, SLC43A1, SLC43A3, SLC46A2, SLC48A1, SLC6A12, SLC7A5, SLC7A7, SLCO4A1, SLITRK4, SMAD1, SMARCD3, SMCO4, SMIM24, SMIM3, SMOX,
SMTN, SNAPIN, SNX2, SNX3, SNX32, SNX33, SNX8, SOCS6, SORBS1, SORT1, SOWAHC, SOWAHD, SPAG5, SPATS2, SPATS2L, SPECC1, SPHK1, SPINT1, SPOCK1, SPR, SPRY2, SPSB1, SPTB, SPTLC2, SPTSSA,
SQLE, SRD5A1, SRGAP1, SRGAP2, ST14, ST6GALNAC3, ST6GALNAC4, STAB1, STAC3, STARD13, STARD8, STAT1, STEAP3, STIL, STK3, STT3A, SULT1A1, SULT1A2, SULT1A3, SULT1A4, SYK, SYN2, SYNGR2, TALDO1, TBC1D16,
TBC1D2, TBC1D8, TBL2, TBXAS1, TCN2, TDRD6, TDRD9, TEC, TEX2, TFEC, TFRC, TGM2, THBS1, THOC7, TICRR, TIMM8B, TIMP1, TIMP2, TIMP4, TIPE2, TK1, TK2, TKT, TLN2, TLR2,
TLR4, TLR5, TM9SF4, TMCC2, TMEM106A, TMEM11, TMEM144, TMEM14B, TMEM14C, TMEM14DP, TMEM14EP, TMEM150B, TMEM158, TMEM170B, TMEM255B, TMEM38A, TMEM39A, TMEM45A, TMEM70, TMPRSS9, TMTC1, TMTC2, TNFRSF11A, TNFRSF12A, TNFRSF17,
TNFSF10, TNFSF13, TNS3, TOP2A, TOR4A, TPCN2, TPI1, TPM4, TPST1, TPX2, TRIM7, TRIM71, TRIP13, TRIQK, TRMT6, TROAP, TRPM2, TRPS1, TSHR, TSPO, TSPO2, TTK, TTYH3, TUBB2A, TUBG1,
TULP2, TWF2, TXNDC5, TYMP, TYMS, UACA, UAP1L1, UBAC1, UBAP1, UBE2C, UBE2E2, UBE2J1, UBE2L6, UBTD1, UBXN11, UNC13B, UNC5A, UNC93B1, UPP1, UQCR10, USP18, USP41P, VAMP5, VCAN, VDAC1,
VDR, VIM, VNN1, VPS25, VSIG10L, VSIG4, VTI1B, WARS1, WASF1, WDR41, WFDC1, WWC2, XAF1, XK, XPO7, XRCC2, XRCC4, XXYLT1, YPEL4, YWHAE, YWHAG, YWHAH, ZBTB16, ZBTB32, ZBTB43,
ZBTB47, ZC3H12C, ZCCHC2, ZFAND5, ZFP57, ZNG1A, ZNG1B, ZNG1C, ZNG1E, ZNG1F, ZWINT

Study: PMC7439834
